Regulator: Hcfc1 (host cell factor C1)
Species: Mus musculus
Database: RegNetwork

Targets (13):
- Bap1 (Brca1 associated protein 1)
- Cdk1 (cyclin dependent kinase 1)
- Cdk2 (cyclin dependent kinase 2)
- Csnk2a1 (casein kinase 2, alpha 1 polypeptide)
- Csnk2a2 (casein kinase 2, alpha prime polypeptide)
- Csnk2b (casein kinase 2, beta polypeptide)
- Esrrb (estrogen related receptor, beta)
- Kmt2a (lysine (K)-specific methyltransferase 2A)
- LOC100047957
- Ndn (necdin, MAGE family member)
- Pou5f1 (POU domain, class 5, transcription factor 1)
- Runx1 (runt related transcription factor 1)
- Tfcp2l1 (transcription factor CP2-like 1)
